Organism: Homo sapiens
Source: Enrichr library Azimuth 2023
Set type: marker genes of a cell type
Resource: https://azimuth.hubmapconsortium.org/

Genes (9):
ARHGAP31, DUSP2, FCRL5, HIVEP3, NFKB1, PARP14, REL, SLAMF1, TFRC

Set: Tonsil-L2-GC-commited MIR155HG+
